GeneRIF Biological Term Annotations
Organism: Homo sapiens
Source: Harmonizome
Statements describing functions of genes distilled from biomedical publications

hil6: IL6, IL6R
turpentine: FGL1, IL6
cirsiliol: MIR34A, NOTCH1
  A flavonoid that has formula C17H14O7. (Chemical Entities of Biological Interest Ontology, CHEBI_3719)
puncture: BCL2, MIR143, TLR3
gypa: GYPA, GYPB, HHIP, SGCZ
diindolylmethane: CDKN1B, CYP19A1, CYP3A4, F2RL3, NR1I2, TBC1D9
flavonols: ARG2, GSTM1, GSTT1
  Any hydroxyflavone in which is the ring hydrogen at position 3 of the heterocyclic ring is replaced by a hydroxy group. (Chemical Entities of Biological Interest Ontology, CHEBI_28802)
anaplasia: CDKN1B, F2RL2, MYC
tmem205: AQP2, AQP9, SLC22A2, TMEM205
  transmembrane protein 205.  (NCBI Entrez Gene Database, 374882)
quartz: CCND1, CDK4, COMP, PKD1, PKD2
hlaa01: HLA-A, TNF
mail: IL6, NFKBIZ
meninmll: KMT2A, MEN1
certoparin: IL10, IL12B, IL1R1, IL6
prodan: SPTA1, SPTB
pellino3: CREB1, MAPK14, PELI3, RIPK2
mali: HBA2, IL13, TNF
bucindolol: ADRA2C, ADRB1
hlaa6802: HLA-A, HLA-B
superoxides: CD40, HIF1A, KCNJ8, MAPK8, VEGFA
oleandrin: AKT1, CASP3, FASLG
  A steroid saponin that consists of oleandrigenin having a 3-O-methyl-alpha-L-arabino-hexopyranosyl residue attached at position 3. (Chemical Entities of Biological Interest Ontology, CHEBI_59030)
procyanidin: GSTP1, NFE2L2
cyclodextrin: ABCB1, EGFR, NPC1, NPC2
mrgbp: MORF4L1, MRGBP
  MRG/MORF4L binding protein.  (NCBI Entrez Gene Database, 55257)
m168l170: CD4, TFAP2A
hl1: ANXA5, PLCB4, PPARA
beach: NBEA, NBEAL2
thymeleatoxin: PRKCA, SLC7A2
ccnj: CCNJ, CSNK2A1, ENPEP, MEGF9, MIR125B2
  cyclin J.  (NCBI Entrez Gene Database, 54619)
rg1: ESR1, PHB1
